Organism: Homo sapiens
Source: singleCellBase
Tissue: NA

Markers, PMID 31348891 (40):
- ALOX5 (arachidonate 5-lipoxygenase)
- TREH (trehalase)
- IRAG2 (inositol 1,4,5-triphosphate receptor associated 2)
- KRT8 (keratin 8)
- NRG2 (neuregulin 2)
- RP11-498E2.9
- HTR3C (5-hydroxytryptamine receptor 3C)
- TRPM5 (transient receptor potential cation channel subfamily M member 5)
- CAMP (cathelicidin antimicrobial peptide)
- SH2D6 (SH2 domain containing 6)
- RP11-93B14.5
- IGSF21 (immunoglobin superfamily member 21)
- GNG13 (G protein subunit gamma 13)
- PSTPIP2 (proline-serine-threonine phosphatase interacting protein 2)
- PTGS1 (prostaglandin-endoperoxide synthase 1)
- OGDHL (oxoglutarate dehydrogenase L)
- B4GALNT4 (beta-1,4-N-acetyl-galactosaminyltransferase 4)
- BMX (BMX non-receptor tyrosine kinase)
- HTR3E (5-hydroxytryptamine receptor 3E)
- TNNI1 (troponin I1, slow skeletal type)
- KRT18 (keratin 18)
- CCSER1 (coiled-coil serine rich protein 1)
- NCMAP (non-compact myelin associated protein)
- SH2D7 (SH2 domain containing 7)
- RN7SK (RNA component of 7SK nuclear ribonucleoprotein)
- AZGP1 (alpha-2-glycoprotein 1, zinc-binding)
- HPGDS (hematopoietic prostaglandin D synthase)
- HMX2 (H6 family homeobox 2)
- GFI1B (growth factor independent 1B transcriptional repressor)
- KLK11 (kallikrein related peptidase 11)
- TAS1R3 (taste 1 receptor member 3)
- KRT7 (keratin 7)
- IL17RB (interleukin 17 receptor B)
- KLHDC7A (kelch domain containing 7A)
- AFAP1L2 (actin filament associated protein 1 like 2)
- TMEM198 (transmembrane protein 198)
- TRGV9 (T cell receptor gamma variable 9)
- PRSS22 (serine protease 22)
- HCK (HCK proto-oncogene, Src family tyrosine kinase)
- POU2F3 (POU class 2 homeobox 3)

Cell type: Tuft cells, NA
Papers: Intra-and Inter-cellular Rewiring of Human Colon during Uicerative Colitis
